negative regulation of execution phase of apoptosis
Drosophila melanogaster, Gene Ontology annotations

Any process that stops, prevents or reduces the frequency, rate or extent of execution phase of apoptosis.

Identifier: GO:1900118
Synonyms: down regulation of execution phase of apoptosis; down-regulation of execution phase of apoptosis; downregulation of execution phase of apoptosis
Parent terms: is a negative regulation of apoptotic process; is a regulation of execution phase of apoptosis
Regulates: negatively regulates execution phase of apoptosis
Aspect: biological process
Evidence codes: IMP mutant phenotype

Genes annotated directly (1):
- lin-52 (lin-52): involved in, IMP PMID:24863159
